Organism: Homo sapiens
Source: Human Phenotype Ontology gene annotations

Genes with this phenotype in their diseases (2):
- FLNA (filamin A): frontometaphyseal dysplasia 1 (OMIM:305620)
- KCNJ2 (potassium inwardly rectifying channel subfamily J member 2): Andersen-Tawil syndrome (OMIM:170390)

Phenotype: Antegonial notching of mandible
Identifier: HP:0003779
Synonyms: Deep antegonial notch of mandible; Large antegonial notch of mandible
Parent terms: is a Midline defect of mandible
